# truncal obesity

Organism: Homo sapiens
Source: Harmonizome dataset HPO Gene-Disease Associations
Set type: phenotype
Association: gene-phenotype associations by mapping disease genes to disease phenotypes
Measurement: association by data aggregation

Obesity located preferentially in the trunk of the body as opposed to the extremities. (Human Phenotype Ontology, HP_0001956)

Genes (25):
AKT2, ALMS1, ARMC5, CREBBP, CUL4B, DYRK1B, FMR1, GHR, GNAS, HDAC8, INPP5E, NIPBL, PCNT, PDE11A, PDE8B, PHF6, PRKAR1A, RAD21, SLC7A7, SMC1A, SMC3, TRAPPC9, VPS13B, XYLT1, ZBTB20

Link: http://compbio.charite.de/hpoweb/showterm?id=HP:0001956
